# gga-miR-10b-3p

Organism: Gallus gallus
Source: miRDB v6.0
Method: targets predicted by MirTarget, scored from 50 to 100; a score above 80 is most likely real

Predicted targets, score 80 to 90 (1):
CCK
